# putrescine acetylation (GO:0032920)

Organism: Homo sapiens
Source: miEAA, GO Annotations indirect mature

microRNAs (1):
hsa-miR-186-5p
